# NEUROD1 (neuronal differentiation 1)

Organism: Homo sapiens
Source: ChIP-Atlas target genes
Method: ChIP-seq peaks within 1 kb of the transcription start site, averaged over public experiments; at most 1,000 genes are listed

Genes ranked by mean peak score (1000):
GBA1, MRPL34, WDR74, SIRT4, C12orf57, POLDIP3, IER5, BTG1, H4C11, H4C12, H4C3, PRDX1, SMARCD2, GADD45B, PABPC1, JPT1, SRSF7, PAXBP1, DEPP1, ZNF668, UBC, ZBTB18, FUS, H4C4, H4C15,
H4C14, ATP5F1B, FAM53C, CDC25C, DNAJB4, NXF1, RPS27, IER5L, RPLP0, H2AX, H3-3B, HSPA1B, AMD1, RP1L1, SDE2, CSKMT, C11orf98, TUBB4B, CITED2, RPL12, LRSAM1, KANSL3, H2BC8, H2AC8, POLR3D,
HSP90AB1, PNP, RHOB, PPP6R1, TAF15, ZBTB4, POLR2A, INTS6, INO80C, DDX5, AFF1, EEF2, TK1, MCL1, PGK1, H1-2, CSRNP2, STX6, EIF4A2, AZIN1, HEXIM1, SP2, CCL26, RUNX1T1, BAIAP2,
HNRNPC, H2AC19, H2AC18, CALR, SLC3A2, RPS12, ID1, SFPQ, RPS2, UBE2S, SRSF2, MFSD11, H4C5, EIF4A1, MTRNR2L2, H2BC21, H2AC21, H2AC20, DENR, TNRC6B, ATF3, WSB1, NUFIP2, G3BP1, H2BC26,
H2AC25, JUNB, RGS2, FTL, TFRC, C19orf48P, ING1, FSCN1, GLUL, VAMP1, TOB1, SRSF3, SKP1, MTRNR2L8, ZHX3, MRPS18B, H1-10, ZNF124, RPL23, CTNNB1, TMBIM6, ITFG2, RPL6, RPL3, PRADC1,
CCT7, TTI2, PACSIN2, CBFA2T2, TUBA1A, TPI1, TUBA1B, MYC, KNTC1, NDUFA6, RPS20, KDSR, CBX5, TMEM183A, ZNF143, FAM43A, HES6, HNRNPAB, E2F6, RPL41, BRD2, RPL13A, ZBTB37, QTGAL, YJU2,
ID2, VPS52, RPS18, SLC38A2, PTMA, OAZ1, BFAR, HNRNPH1, ARID4A, NEUROD1, RPL10A, SLC25A3, TSKU, CIRBP, DGAT1, NPM1, KIAA1191, ARL6IP1, SP1, H3C14, DLL3, RPS6, PVALEF, LMTK1, LRATD2,
CALM1, H2AZ1, ERRFI1, TRAF7, SDCBP2, RND3, FGD4, TUFT1, STAT3, P4HB, OAZ3, MRPL9, SRSF6, CCNL1, CHD3, RPLP1, KANSL2, SPATC1L, DDIT4, THADA, H3C15, RPS3, ZNFX1, CDK12, HEXIM2,
PPP1R15A, EIF4G2, DDIT3, MTHFD2, H1-4, RPL11, HDAC4, TMCC2, RPL5, MAT2A, B2M, SRSF5, MTRFR, ZNF687, SGK1, YWHAQ, TXNIP, SOX4, RBMX, H2BC5, TMEM101, SUSD2, MED1, FOSB, NUCLEOLIN,
ATF4, RFX1, DNTTIP2, H2BC4, DUSP10, RAD54B, STAM, ACAP2, MKNK2, JUND, HERPUD1, ZC3H10, RPL24, NKIRAS1, RFX3, ITPR1, NAGK, RCC1, RPL22L1, GAPDH, METTL13, RPS5, NUMBL, NABP1, H2AC6,
CAAP1, SSBP2, RPL7, RDH10, CYCS, SLC25A4, GTF2B, NLK, PMF1-BGLAP, PMF1, H4C8, INTS10, TAF2, H4C2, SNX16, PKM, H3C13, ZSWIM1, KLF7, SPTAN1, RPL31, EEF1A1, CCDC77, CLK1, NASP,
RGS16, RPL32, DNM2, RPL17-C18orf32, RPL17, TRAPPC9, EYS, KDM4C, EIF4A3, RAB5B, UBB, KIF18B, STIP1, TMEM177, S100A2, ARL15, ZNF574, SEPHS2, ZNF207, PCDH10, DNAJA1, APTX, H2BC18, HSPA5, LRCH4,
FBXO24, RPL15, FDXR, S100A13, FAM135A, RPS8, PABPC4, GADD45A, BRD4, SLC1A5, ZSCAN31, GLO1, PSME3, CALM2, MPND, MYLIP, TSACC, DHX9, CCT3, NSRP1, DNAH2, RPSA, H2BC11, H2AC11, EHD1,
PTDSS1, RBBP5, ACTR3, MTF2, RBM8A, PROSER3, RPS19, ZNF830, CCT6B, RPS26, ABCA5, C1orf74, SLC35E2A, ARRDC3, UBE2L3, TSC22D1, TMEM9, RPL7A, MTERF3, MED22, H3C4, H2BC7, H2AC7, NFE2L1, SAV1,
SLC15A4, GLS, SNRPF, MLF1, NOL11, DUSP1, DPY30, DRC9, FSBP, IMPDH2, GCLC, TGOLN2, TOR1AIP2, TUBD1, RPS6KB1, PITRM1, RSRP1, NOVA1, NAP1L1, ZNF706, STXBP4, COX11, STAT1, ARRDC4, GOSR2,
SLX4IP, COQ8A, FAM117A, USH2A, ZFAND1, TBC1D22A, PLK2, CYP2R1, TTLL7, BTG2, CYP2W1, USP54, RIMBP3C, RIMBP3B, NTMT1, IMPA1, EIF5, NDRG1, EIF3D, SF3B4, NDUFAF3, DALRD3, DOLPP1, ZNF414, PIK3R3,
HSPA8, EIF2D, MPV17L2, HSPB6, GTF2H3, EIF2B1, CAMTA1, RPL18A, NEU1, RPL23A, HNRNPA0, TIMELESS, LRRC37A3, UCHL1, TSPYL4, DSE, RPS28, NDUFA7, H3C10, TMEM18, KAT7, STT3A, SEC62, RWDD1, USP3,
DNAJC1, TMSB10, ACTL6A, RABGAP1L, RPL35A, POU2F1, UGP2, NAGLU, PLTP, RNPS1, BSG, DDX50, SLC25A19, RPL38, GPHRA, SMG5, KHSRP, LDHA, SPRYD4, RPL9, LIAS, MAP3K3, TUT1, SDHC, ANKRD54,
TCTA, RHOA, ODC1, NARF, TRIM28, ILF2, EIF2AK3, VPS25, PHPT1, DYNLL1, LUC7L, RPL34, ZNF831, LUC7L3, RNF141, NRL, PNRC1, CCDC181, CBX3, CETN3, RPS3A, RPL27A, ATP5MC1, COXFA4, PSAP,
ERCC1, RBM34, SKA3, MRPL57, LUC7L2, PFKFB3, SEPTIN9, TEPSIN, NDUFAF8, SKA2, RPL8, PRR11, SERTAD1, ALKBH7, CWC25, ANAPC5, SLC19A2, TUBGCP5, TTC23, RPL36, LRRC28, MOB4, HNRNPA2B1, CHD8, MTR,
CNTN2, NEFH, ATXN7L2, IPO9, SGF29, HMGA1, PTMS, PCARE, TATDN1, NDUFB9, RPS15, AIFM1, PTPN2, TECPR1, TIMP3, PTPN1, TLE4, IFRD1, ZNF451, SQSTM1, RPL19, FOS, NUDCD1, ZBTB3, TNPO1,
ACER2, RPS29, LENG1, SLIRP, ALKBH1, DNAJB1, RIDA, POP1, OSBP, PTCD3, POLR1A, SNRNP70, WWOX, RND1, DUSP5, RPS7, TMEM38A, SMIM7, TPM3, OGDH, NUF2, USP48, OTUD6B, MSTO1, PBLD,
HNRNPH3, TUBA1C, PNN, RBM27, AFAP1, S100A1, GNB5, OAT, SETD1B, C22orf39, RBM12B, ZNF609, PRR13, TMEM184A, LTN1, MATR3, RBM12, CPNE1, JUN, RIOK2, EXOSC9, SPRYD3, HNRNPL, ACLY, PPP2R3B,
RBBP6, NFYC, INTS5, BOLA2, HMGB1, PIGW, MYO19, YWHAZ, PGP, KMT5C, PSMD3, RPN2, MROH8, RBM25, PRRC2B, KLF10, GPATCH3, CCDC59, RABGGTB, SEC31A, RRP15, KLF6, CORO1C, IMP3, SLC35E2B,
MED24, CCNG1, SLX1B, SLX1A, EIF1, BOLA2B, RGL2, USP1, DEPDC5, TJP3, RPS16, KAT6A, POLR2K, ZC3H6, SOD1, MRPS15, IARS1, COA6, ZNF627, SGMS1, ADGRL1, ZNF286A, CHURC1-FNTB, CHURC1, TMEM94,
ZNF253, RAB30, TPRA1, YBX1, FLAD1, NUP133, P2RX6, ARL4D, MIA3, DDX59, YEATS2, C2orf42, RPS15A, CSDE1, ADGRF3, ELK4, H2BC17, H2AC17, SNX15, SLC39A6, AHCY, DNAJB2, THAP9, PAF1, RGPD2,
QRICH1, NAA35, TAF4B, RAB11A, RIMBP3, KHDC4, CYP51A1, DCPS, SESN2, PRKAR1A, BRK1, RIOK3, DGLUCY, RGPD1, SRP19, INTS3, VCL, USP42, TDRKH, BOLA2-SMG1P6, UBE2Z, CKS2, PARK7, UBAP1L, YIPF3,
POLR1C, CPD, CACYBP, MAP4, POR, CLTC, PRMT5, RPL29, VIRMA, MAFA, ZFAND5, RBM14-RBM4, RBM14, PPIA, RPL10, WWP1, OSCP1, EMSY, DRAP1, C11orf68, NF1, RNF139, EBAG9, NDUFAF1, BPGM,
BZW2, ZNF721, PIGG, SPAG9, POLR2J3, TRAF2, GPX1, KANSL1, GPHRB, SLC30A6, BCLAF1, UBAP2, SEPTIN7, HNRNPUL1, SCFD1, NOP58, CCT8, SMN2, SMN1, ZDHHC22, WDR43, AANAT, MAP2K7, CCDC90B, PCID2,
CUL4A, PIAS3, CGGBP1, HSP90AA1, ICE2, AMZ2, HES1, MORC3, NUP214, EFTUD2, DNAAF19, MRPL45, GLT1D1, FYN, METTL1, EEF1AKMT3, RANBP2, SYT7, MANBAL, APPL2, TFDP2, B4GALT3, WDR47, ERCC6L2, SLC16A1,
CTH, AZIN2, SLC39A10, SRRM1, UBE2D3, BORCS5, TYK2, KCTD5, GRPEL1, RBPJ, COPS4, VPS72, SLC7A8, CDK4, FAM204A, LYST, GRN, TBC1D10B, MYL11, CUL3, HEXD, FOXJ1, DERL1, CFAP36, UGDH,
RBIS, RPS6KA5, RPL13, ACAD9, ZWILCH, RPL4, RPL26, TSNAX, HMBS, ASH1L, ZNF160, ENSA, FNIP2, MCRS1, MAP2K2, TMEM242, SARNP, ORMDL2, MPRIP, MYL12A, BAZ2A, MED13, CTDSP2, POLE4, KCNAB2,
FAM174A, ERN1, IP6K2, BRMS1L, ABCF1, MAGOHB, TECPR2, MFAP4, CINP, SF3B5, MICU2, KCTD7, KDM2A, ZNG1E, SDC2, RPS4X, MRPS28, RPS14, DDX3X, TATDN3, NSL1, LASP1, DCAF11, MEMO1, MRPL55,
UNK, PPM1G, PDCD1LG2, CAND1, ZCWPW1, MEPCE, UTP11, PRELID3A, NEK4, TP73, TRAK2, STRADB, ZBED5, XRCC2, TJAP1, SRSF1, UAP1, FER, DIABLO, NACA, SUPT3H, INKA2, PMAIP1, RC3H1, METTL9,
CXCL11, ZNF280C, ID3, H3C11, PSMB2, MLEC, VCP, HMGCR, PSMD5, UQCC2, MAF1, YTHDC1, DPY19L4, CASC3, SAMD4B, TMEM161A, PGD, CDK2AP1, ZSWIM4, TRMT10C, MRGPRE, TAOK1, EIF3A, ACTB, TIPARP,
SETD9, ATP6V0A1, SPON2, ZSWIM3, ACOT8, LZTFL1, STT3B, MNT, KLHDC10, STK40, TRA2A, SLC25A16, HBP1, TOP3B, COPZ1, CYTH1, BCAS3, GLCCI1, POLG, GORAB, SOX6, SELENOI, CHD6, CAPS2, TARDBP,
RIMOC1, FAM149B1, ECD, RBX1, PYCR2, PLAG1, CHCHD7, DNAJC14, ZNF669, SSX2IP, FBH1, ANKRD16, ERAL1, DMAC2, SNRPG, IP6K1, SHF, CADM1, EIF3E, TMEM160, TIMM44, PTGES3, AP2B1, TCF4, HYCC1,
NMT1, DCAKD, MRPL40, HIRA, ZNF248, ZNF189, MRPL50, PSMD4, CSE1L, RPL37A, RPL27, IREB2, PDAP1, BUD31, SAR1A, HMGCS1, RFC5, CKAP5, AAAS, TSPAN3, PDCD6, MRPL10, LRRC46, TRA2B, POLE3,
H3C2, C9orf43, SRP54, CNOT3, HEATR4, ZNF878, INO80, SRSF10, TRMT1L, SWT1, ABTB2, PUM3, PCNX4, VPS26B, TPD52, NCAPD3, NEUROG1, MEX3C, CYP20A1, STMN1, ANKMY2, ZNF692, TRAFD1, CHD7, CANX,
ZNF497, SNRPD1, YWHAE, SAP18, UBP1, AHCTF1, DUSP6, ARHGAP39, NUP85, PPP5D1P, CALM3, USP36, PRR14, ABCC10, LIN7C, SUPT5H, TAS1R1, NOL9, SHC1, CKS1B, USPL1, CDC14A, MPC2, DCAF6, SMG8
